# Slow acetylator due to N-acetyltransferase enzyme variant

Organism: Homo sapiens
Source: Enrichr library DisGeNET
Set type: genes associated with a disease
Resource: https://www.disgenet.org

Genes (20):
CYP2D6, HLA-DRB1, GSTA1, SULT1A1, SLCO6A1, EMP1, GSTM1, RBM45, GSTK1, UGT1A1, CYP1A1, NPC1, G6PD, AURKB, CYP2E1, GSTT1, GSTP1, NAT2, NAT1, CYP1B1
